Gene list: dyslexia
Organism: Homo sapiens
Source: Enrichr library OMIM Expanded
Set type: genes associated with a disease
Resource: http://www.omim.org/downloads

Genes (84):
- ADCY1 (adenylate cyclase 1)
- ADCY2 (adenylate cyclase 2)
- ADCY5 (adenylate cyclase 5)
- ADORA2A (adenosine A2a receptor)
- ADRB2 (adrenoceptor beta 2)
- AHR (aryl hydrocarbon receptor)
- AIP (AHR interacting HSP90 co-chaperone)
- AKAP13 (A-kinase anchoring protein 13)
- APC (APC regulator of Wnt signaling pathway)
- ARHGEF4 (Rho guanine nucleotide exchange factor 4)
- ARNT (aryl hydrocarbon receptor nuclear translocator)
- AXIN2 (axin 2)
- BUB1 (BUB1 mitotic checkpoint serine/threonine kinase)
- CAV1 (caveolin 1)
- CAV3 (caveolin 3)
- CCND1 (cyclin D1)
- CDK1 (cyclin dependent kinase 1)
- CDX2 (caudal type homeobox 2)
- CEBPA (CCAAT enhancer binding protein alpha)
- CGA (glycoprotein hormones, alpha polypeptide)
- CREB1 (cAMP responsive element binding protein 1)
- CREBBP (CREB binding lysine acetyltransferase)
- CRHR1 (corticotropin releasing hormone receptor 1)
- CSNK2A1 (casein kinase 2 alpha 1)
- CSNK2A2 (casein kinase 2 alpha 2)
- CTBP1 (C-terminal binding protein 1)
- CTNNB1 (catenin beta 1)
- CXCR2 (C-X-C motif chemokine receptor 2)
- DRD1 (dopamine receptor D1)
- DRD2 (dopamine receptor D2)
- DYX3 (dyslexia susceptibility 3)
- DYX5 (dyslexia susceptibility 5)
- DYX6 (dyslexia susceptibility 6)
- DYX8 (dyslexia susceptibility 8)
- DYX9 (dyslexia susceptibility 9)
- EGFR (epidermal growth factor receptor)
- EP300 (EP300 lysine acetyltransferase)
- FOS (Fos proto-oncogene, AP-1 transcription factor subunit)
- FUS (FUS DNA/RNA binding protein)
- GIPC1 (GIPC PDZ domain containing family member 1)
- GNAI2 (G protein subunit alpha i2)
- GNAQ (G protein subunit alpha q)
- GNAS (GNAS complex locus)
- GTF2B (general transcription factor IIB)
- HDAC2 (histone deacetylase 2)
- HMGA2 (high mobility group AT-hook 2)
- HNF1A (HNF1 homeobox A)
- HNF1B (HNF1 homeobox B)
- HNF4A (hepatocyte nuclear factor 4 alpha)
- HSP90AA1 (heat shock protein 90 alpha family class A member 1)
- IGF1R (insulin like growth factor 1 receptor)
- IQGAP1 (IQ motif containing GTPase activating protein 1)
- JAK1 (Janus kinase 1)
- JAK2 (Janus kinase 2)
- KIAA0319 (KIAA0319)
- KPNA2 (karyopherin subunit alpha 2)
- LHB (luteinizing hormone subunit beta)
- LHCGR (luteinizing hormone/choriogonadotropin receptor)
- MEN1 (menin 1)
- NCOR2 (nuclear receptor corepressor 2)
- NFKB1 (nuclear factor kappa B subunit 1)
- NHERF1 (NHERF family PDZ scaffold protein 1)
- NR2F1 (nuclear receptor subfamily 2 group F member 1)
- OPRD1 (opioid receptor delta 1)
- PIK3R1 (phosphoinositide-3-kinase regulatory subunit 1)
- PLAG1 (PLAG1 zinc finger)
- POU2F1 (POU class 2 homeobox 1)
- PPARA (peroxisome proliferator activated receptor alpha)
- PPP2CA (protein phosphatase 2 catalytic subunit alpha)
- PRKACA (protein kinase cAMP-activated catalytic subunit alpha)
- PTGIR (prostaglandin I2 receptor)
- PTK2 (protein tyrosine kinase 2)
- PTPN13 (protein tyrosine phosphatase non-receptor type 13)
- PTPRK (protein tyrosine phosphatase receptor type K)
- PTPRU (protein tyrosine phosphatase receptor type U)
- RELA (RELA proto-oncogene, NF-kB subunit)
- RGS18 (regulator of G protein signaling 18)
- SMAD1 (SMAD family member 1)
- STAT3 (signal transducer and activator of transcription 3)
- TFAP2A (transcription factor AP-2 alpha)
- THRA (thyroid hormone receptor alpha)
- TSHB (thyroid stimulating hormone subunit beta)
- TSHR (thyroid stimulating hormone receptor)
- VIPR1 (vasoactive intestinal peptide receptor 1)
